DNA strand exchange activity
Drosophila melanogaster, Gene Ontology annotations

Catalysis of the identification and base-pairing of homologous sequences between single-stranded DNA and double-stranded DNA.

Identifier: GO:0000150
Synonyms: recombinase activity
Parent terms: is a catalytic activity, acting on DNA
Aspect: molecular function
Evidence codes: IBA biological aspect of ancestor; IEA electronic annotation; ISS sequence or structural similarity

Genes annotated directly (4):
- Rad51D (Rad51 recombinase D): enables, ISS PMID:10908583
- spn-A (spindle A): enables, IEA; IBA; ISS PMID:10908583
- spn-D (spindle D): enables, IBA
- Xrcc2 (X-ray repair cross complementing 2): enables, ISS PMID:10908583
